Organism: Homo sapiens
Source: Enrichr library ARCHS4 Kinases Coexp
Set type: genes whose expression correlates most with the named gene across public RNA-seq samples
Resource: http://amp.pharm.mssm.edu/archs4

Genes (299):
ABCB7, AC012354.8, AC240274.1, ACAT2, ACOT13, ACTL6A, ADNP, AGO4, AL513523.1, AL513523.2, ALG3, ALX3, ALX4, ANAPC7, ANGPT1, ANKHD1, ANKRD31, ANP32E, AOX3P, AP5S1, ARHGAP19-SLIT1, ARHGAP5, ARHGEF7, ASAP3, ASB1,
ASLP1, ATP6V1G1P7, BAG4, BARD1, BDP1P, BEND4, BRCA2, BUB1, BUB3, C18ORF21, C1GALT1, C1GALT1C1, C1QTNF3, C4orf17, CACUL1, CAMKMT, CASP2, CASP8AP2, CBY1, CCDC90B, CCNB1, CCNB2, CCNT1, CDC25C, CDC73,
CEP162, CHAF1B, CIBAR1, CLPX, CMC1, CNOT9, CNPY4, COPS8, CTC-359D24.3, CTC-421K24.1, CTC-543D15.1, CTD-2207L17.1, CUL4A, CWC27, DARS1, DDX53, DDX6P2, DEFB108B, DEPDC1B, DIPK2B, DLGAP5, DNAJC27, DPY19L4, DROSHA, DTX2P1,
DUSP3, EID3, ELOVL6, EMC2, ENKUR, ENY2, ERI3, ETF1P1, FABP5P3, FAM106A, FAM184B, FAM197Y2, FAM197Y6, FAM197Y8, FANCL, FCF1P7, FCHO2, FIG4, FKBP3, FREM1, FRZB, G2E3, G6PC3, GEMIN2, GFOD2,
GINS4, GPATCH3, GPR63, GUCY1B1, H2AZ1, HAUS1, HMGA1P2, HNRNPA3P11, IDH1, IFT74, IRGQ, JMY, KIF20A, KIF24, KLF7P1, KLHL28, KNSTRN, LA16C-306E5.1, LAMC3, LDB2, LDHB, LPAR1, LRRCC1, LSM12, LTV1,
LZTR1, MAPK1IP1L, MARCKS, MDM4, MED21, MFAP2, MICU1, MKLN1, MND1, MON2, MORF4L1, MPDZ, MRPL13, MRPL58, MRPS10, MTND5P2, MTND6P18, MUM1, MUSK, MYO1H, MZT1, NAE1, NAP1L6P, NDUFA8, NDUFA9P1,
NDUFV2, NEK2, NEK2P4, NF1P8, NFATC2IP, NGLY1, NKAPL, NOTO, NPIPA2, NPIPB9, NPR2, NR6A1, NRXN1, NUF2, OIP5, OPN1SW, OR6M1, OR7E59P, PAPOLA, PARP2, PARPBP, PCDHB13, PCDHGA8, PCDHGB4, PIF1,
PIGS, POLR2H, PPIAP3, PPIL4, PRKAB2, PRKG1, PRTG, PSMB5, PSMD12, PTBP2, PTCHD1, PTCHD4, RARB, RBM46, RBM7, RFTN2, RGSL1, RIF1, RO60, RP11-109N23.5, RP11-1134I14.2, RP11-123C21.2, RP11-139K1.2, RP11-15B17.2, RP11-18B3.3,
RP11-240B13.2, RP11-252I14.1, RP11-329J18.4, RP11-378J18.6, RP11-451O13.1, RP11-478C6.5, RP11-484D2.3, RP11-526D8.11, RP11-637O19.3, RP11-646I6.3, RP11-65E22.2, RP11-713H12.2, RP11-720N19.1, RP11-754I20.3, RP11-79D8.2, RP11-812I20.2, RP13-228J13.5, RP13-726E6.2, RP3-405J10.2, RP4-559A3.7, RP4-669P10.19, RPAP1, RPL19P14, RPL36AP33, RPP30,
RS1, SALL4, SCLT1, SCRN3, SDCBP, SERINC5, SERTAD4, SINHCAF, SLC30A7, SLC39A10, SLF2, SMAD4, SMG1P5, SNRNP48, SNRPA1, SNX14, SNX33, SP4, SRSF10, SRSF3, SSB, ST6GALNAC3, SYCP2L, TADA1, TAS2R30,
TBL1XR1, TCAIM, TCF4, TCF7L2, TDP1, TDRD3, TENM4, TET1, TFPI, THAP1, TIAL1, TLK1, TMEM177, TMEM208, TMEM237, TMEM38B, TMLHE, TMTC3, TNPO1P1, TRIL, TRIM59, TRMT61B, TSPAN6, TTC6, TXNDC9,
TYW5, UBE2C, USP22, WASF1, XRCC4, XRRA1, XX-CR54.1, ZHX1, ZIC2, ZKSCAN2, ZNF22, ZNF223, ZNF227, ZNF235, ZNF267, ZNF286A, ZNF37BP, ZNF473, ZNF521, ZNF714, ZNF738, ZNF774, ZNF813, ZNF826P

Gene list: NEK3 human kinase ARCHS4 coexpression
